Organism: Homo sapiens
Source: Gene Ontology annotations
Aspect: biological process
Evidence codes: IMP mutant phenotype

Genes annotated directly (1):
- FURIN (furin, paired basic amino acid cleaving enzyme): involved in, IMP (has input FURIN) PMID:11799113; IMP (has input FURIN) PMID:9130696

GO term: zymogen inhibition
Any process that prevents the proteolytic processing of an inactive enzyme to an active form.
Identifier: GO:0097341
Synonyms: prevention of zymogen activation
Parent terms: is a negative regulation of protein processing
